# RAB-11 recycling endosome localization variant WBPhenotype:0002107

Organism: Caenorhabditis elegans
Source: WormEnrichr library Phenotypes WormBase 2018
Set type: genes associated with a phenotype

Genes (217):
algn-11, algn-13, alh-6, aps-1, arf-5, arp-1, arp-11, atp-1, atp-3, C27A2.12, C32D5.11, C37C3.2, C46H11.2, cap-1, cap-2, cchl-1, cct-1, cct-2, cct-4, cct-5, cct-7, cdc-42, ced-10, chil-11, cht-6,
cni-1, cogc-5, dhc-1, dlc-1, dlk-1, dnc-1, dnc-2, dyci-1, dylt-1, dyrb-1, E03H4.8, eif-2Bepsilon, eif-3.G, etr-1, exoc-8, F10E7.9, F17E9.3, F37B12.3, F47B10.9, F49C12.12, F52C6.12, F53E2.2, F54B11.11, fat-6, fat-7,
flh-3, gbf-1, gei-4, gldi-4, gon-1, hars-1, hel-1, his-1, his-17, his-18, his-19, his-2, his-20, his-21, his-22, his-27, his-28, his-3, his-30, his-33, his-37, his-38, his-39, his-4, his-40,
his-45, his-47, his-49, his-5, his-50, his-51, his-52, his-53, his-54, his-55, his-57, his-6, his-62, his-63, his-64, his-65, his-69, his-7, his-73, his-8, hpo-11, iars-1, ints-1, ist-1, K08F9.3,
let-805, let-92, lis-1, lpin-1, M117.3, mdmh-35, mdt-10, mrpl-11, mrpl-4, npp-26, nrd-1, nstp-10, nstp-2, ntl-2.1, nud-1, nud-2, ostd-1, paa-1, pab-1, par-1, par-3, par-5, par-6, pars-1, pas-5,
pas-6, pbo-1, pbs-3, pbs-4, pbs-5, phy-2, pkc-3, pod-2, R04F11.2, R53.4, rab-10, rab-7, ran-1, rfip-1, rho-1, rmd-5, rpl-10L, rpl-11.1, rpl-22, rpl-3, rpl-35A, rpl-5, rpn-3, rpn-6.1, rpn-8,
rps-15A, rps-2, rps-9, rpt-3, rpt-4, rpt-6, sec-20, sec-24.2, sek-3, smgl-1, sna-3, snr-1, snr-2, snr-4, snr-5, snr-6, spl-1, sptl-1, syf-1, syx-18, syx-5, T05H4.4, T23B3.8, tba-1, tba-2,
tba-4, tbb-1, tbb-2, tnt-2, toe-1, tom-1, try-3, tufm-2, unc-116, unc-32, unc-60, uso-1, vars-1, vha-1, vha-10, vha-12, vha-13, vha-15, vha-17, vha-2, vha-20, vha-4, vha-5, vha-6, vha-8,
vha-9, vps-20, vps-24, vps-28, vps-32.1, vps-32.2, vtip-1, W03C9.5, W09D10.5, wdr-62, Y17G7B.18, Y19D2B.1, Y49E10.21, Y61A9LA.5, Y71H2AL.2, ykt-6, ZC262.7
